Set: LUNG FUNCTION (FEV1)
Species: Homo sapiens
Database: Enrichr library GWAS Catalog 2025
Set type: genes mapped to variants associated with a trait
Resource: https://www.ebi.ac.uk/gwas

Genes (73):
- ABLIM3 (actin binding LIM protein family member 3)
- ADGRG6 (adhesion G protein-coupled receptor G6)
- AHNAK (AHNAK nucleoprotein)
- ALX1 (ALX homeobox 1)
- ANKRD55 (ankyrin repeat domain 55)
- AP3B1 (adaptor related protein complex 3 subunit beta 1)
- CCDC91 (coiled-coil domain containing 91)
- CDC123 (cell division cycle 123)
- CDON (cell adhesion associated, oncogene regulated)
- CFDP1 (chromatin remodeling protein CFDP1)
- CHRNB2 (cholinergic receptor nicotinic beta 2 subunit)
- CRHR1 (corticotropin releasing hormone receptor 1)
- CTAGE1 (cutaneous T cell lymphoma-associated antigen 1)
- DCBLD2 (discoidin, CUB and LCCL domain containing 2)
- DMRT2 (doublesex and mab-3 related transcription factor 2)
- DNAH12 (dynein axonemal heavy chain 12)
- DROSHA (drosha ribonuclease III)
- DUSP10 (dual specificity phosphatase 10)
- EML4 (EMAP like 4)
- ENSA (endosulfine alpha)
- GLIS3 (GLIS family zinc finger 3)
- GSTCD (glutathione S-transferase C-terminal domain containing)
- HHIP (hedgehog interacting protein)
- HLA-DQA2 (major histocompatibility complex, class II, DQ alpha 2)
- HLA-DQB1 (major histocompatibility complex, class II, DQ beta 1)
- HTR4 (5-hydroxytryptamine receptor 4)
- INTS12 (integrator complex subunit 12)
- JMJD1C (jumonji domain containing 1C)
- KANSL1 (KAT8 regulatory NSL complex subunit 1)
- KCNS3 (potassium voltage-gated channel modifier subfamily S member 3)
- LHX3 (LIM homeobox 3)
- LRMDA (leucine rich melanocyte differentiation associated)
- MAP3K1 (mitogen-activated protein kinase kinase kinase 1)
- MCL1 (MCL1 apoptosis regulator, BCL2 family member)
- ME3 (malic enzyme 3)
- MED13L (mediator complex subunit 13L)
- MICAL3 (microtubule associated monooxygenase, calponin and LIM domain containing 3)
- MN1 (MN1 proto-oncogene, transcriptional regulator)
- MSRB3 (methionine sulfoxide reductase B3)
- MTCL1 (microtubule crosslinking factor 1)
- MYBPC1 (myosin binding protein C1)
- NCOR1 (nuclear receptor corepressor 1)
- NCOR2 (nuclear receptor corepressor 2)
- NCR3 (natural cytotoxicity triggering receptor 3)
- NOL4L (nucleolar protein 4 like)
- NPNT (nephronectin)
- NT5C1B-RDH14 (NT5C1B-RDH14 readthrough)
- OTUD4 (OTU deubiquitinase 4)
- PIK3C2B (phosphatidylinositol-4-phosphate 3-kinase catalytic subunit type 2 beta)
- PKDCC (protein kinase domain containing, cytoplasmic)
- PRSS23 (serine protease 23)
- PTHLH (parathyroid hormone like hormone)
- RAB5B (RAB5B, member RAS oncogene family)
- RASSF9 (Ras association domain family member 9)
- RBBP8 (RB binding protein 8, endonuclease)
- RIN3 (Ras and Rab interactor 3)
- RPRD2 (regulation of nuclear pre-mRNA domain containing 2)
- RPUSD4 (RNA pseudouridine synthase D4)
- RYR2 (ryanodine receptor 2)
- SCARB1 (scavenger receptor class B member 1)
- SEC24C (SEC24 homolog C, COPII component)
- SMAD1 (SMAD family member 1)
- SMARCA2 (SWI/SNF related BAF chromatin remodeling complex subunit ATPase 2)
- SV2A (synaptic vesicle glycoprotein 2A)
- TBX3 (T-box transcription factor 3)
- TET2 (tet methylcytosine dioxygenase 2)
- TNS1 (tensin 1)
- TRIP11 (thyroid hormone receptor interactor 11)
- TSEN54 (tRNA splicing endonuclease subunit 54)
- WNT3 (Wnt family member 3)
- ZGPAT (zinc finger CCCH-type and G-patch domain containing)
- ZKSCAN3 (zinc finger with KRAB and SCAN domains 3)
- ZNF337 (zinc finger protein 337)
